GO term: positive regulation of response to cytokine stimulus
Species: Bos taurus
Database: Gene Ontology annotations
Description: Any process that increases the rate, frequency, or extent of a response to cytokine stimulus.
Identifier: GO:0060760
Parent terms: is a positive regulation of response to stimulus; is a regulation of response to cytokine stimulus
Regulates: positively regulates response to cytokine
Child terms with annotated genes: positive regulation of cytokine-mediated signaling pathway (29); positive regulation of response to type II interferon (3)
Aspect: biological process
Evidence codes: IEA electronic annotation; ISS sequence or structural similarity

Genes annotated directly (4):
- IFIH1 (interferon induced with helicase C domain 1): involved in, IEA
- DHX9 (DExH-box helicase 9): involved in, IEA; ISS
- WNT5A (Wnt family member 5A): involved in, ISS; IEA
- TAF9 (TATA-box binding protein associated factor 9): involved in, IEA

Further genes annotated to more specific terms (28):
- ADAM10 (ADAM metallopeptidase domain 10)
- ADAM17 (ADAM metallopeptidase domain 17)
- C1QTNF4 (C1q and TNF related 4)
- CASP4 (caspase 4, apoptosis-related cysteine peptidase)
- CD40 (CD40 molecule)
- CD74 (CD74 molecule)
- CPNE1 (copine 1)
- CXCR4 (C-X-C motif chemokine receptor 4)
- FADD (Fas associated via death domain)
- IKBKE (inhibitor of nuclear factor kappa B kinase subunit epsilon)
- LAPTM5 (lysosomal protein transmembrane 5)
- MMP12 (matrix metallopeptidase 12)
- MMP8 (matrix metallopeptidase 8)
- NLRC5 (NLR family CARD domain containing 5)
- PARP14 (poly(ADP-ribose) polymerase family member 14)
- PARP9 (poly(ADP-ribose) polymerase family member 9)
- RBM47 (RNA binding motif protein 47)
- RIPK1 (receptor interacting serine/threonine kinase 1)
- RNF220 (ring finger protein 220)
- STING1 (stimulator of interferon response cGAMP interactor 1)
- TBK1 (TANK binding kinase 1)
- TICAM2 (TIR domain containing adaptor molecule 2)
- TRAF2 (TNF receptor associated factor 2)
- TRIM41 (tripartite motif containing 41)
- TRIM56 (tripartite motif containing 56)
- TRIM6 (tripartite motif containing 6)
- TXK (TXK tyrosine kinase)
- ZBP1 (Z-DNA binding protein 1)
